Curated Gene Ontology annotations of one organism
Evidence codes: ISS sequence or structural similarity

C-C chemokine receptor activity (molecular function, GO:0016493)
- CCR5 (C-C chemokine receptor type 5): enables, ISS
- MRGPRX2 (Mas-related G protein-coupled receptor member X2): enables, ISS

G protein-coupled opioid receptor activity (molecular function, GO:0004985)
- MRGPRX2: enables, ISS

G protein-coupled receptor activity (molecular function, GO:0004930)
- MRGPRX2: enables, ISS

RNA nuclease activity (molecular function, GO:0004540)
- ANG (Angiogenin): enables, ISS

actin binding (molecular function, GO:0003779)
- ANG: enables, ISS

copper ion binding (molecular function, GO:0005507)
- ANG: enables, ISS

heparin binding (molecular function, GO:0008201)
- ANG: enables, ISS

mast cell secretagogue receptor activity (molecular function, GO:1990595)
- MRGPRX2: enables, ISS

protein homodimerization activity (molecular function, GO:0042803)
- ANG: enables, ISS

signaling receptor binding (molecular function, GO:0005102)
- ANG: enables, ISS

tRNA-specific ribonuclease activity (molecular function, GO:0004549)
- ANG: enables, ISS

angiogenin-PRI complex (cellular component, GO:0032311)
- ANG: part of, ISS

basement membrane (cellular component, GO:0005604)
- ANG: located in, ISS

cytoplasm (cellular component, GO:0005737)
- ANG: is active in, ISS

endocytic vesicle (cellular component, GO:0030139)
- ANG: located in, ISS

external side of plasma membrane (cellular component, GO:0009897)
- CCR5: located in, ISS

extracellular region (cellular component, GO:0005576)
- ANG: located in, ISS

nucleolus (cellular component, GO:0005730)
- ANG: located in, ISS

nucleus (cellular component, GO:0005634)
- ANG: located in, ISS; is active in, ISS

plasma membrane (cellular component, GO:0005886)
- CCR5: located in, ISS
- MRGPRX2: located in, ISS

actin filament polymerization (biological process, GO:0030041)
- ANG: involved in, ISS

adenylate cyclase-inhibiting G protein-coupled receptor signaling pathway (biological process, GO:0007193)
- MRGPRX2: involved in, ISS

angiogenesis (biological process, GO:0001525)
- ANG: involved in, ISS

cell migration (biological process, GO:0016477)
- MRGPRX2: involved in, ISS

cytoplasmic stress granule assembly (biological process, GO:0034063)
- ANG: involved in, ISS

hematopoietic stem cell proliferation (biological process, GO:0071425)
- ANG: involved in, ISS

mast cell activation (biological process, GO:0045576)
- MRGPRX2: involved in, ISS

mast cell degranulation (biological process, GO:0043303)
- MRGPRX2: involved in, ISS

negative regulation of apoptotic process (biological process, GO:0043066)
- ANG: involved in, ISS

negative regulation of smooth muscle cell proliferation (biological process, GO:0048662)
- ANG: involved in, ISS

negative regulation of translation in response to stress (biological process, GO:0032055)
- ANG: involved in, ISS

phospholipase C-activating G protein-coupled receptor signaling pathway (biological process, GO:0007200)
- MRGPRX2: involved in, ISS

positive regulation of chemokine production (biological process, GO:0032722)
- MRGPRX2: involved in, ISS

positive regulation of cytokine production (biological process, GO:0001819)
- MRGPRX2: involved in, ISS

positive regulation of endothelial cell proliferation (biological process, GO:0001938)
- ANG: involved in, ISS

positive regulation of neutrophil migration (biological process, GO:1902624)
- MRGPRX2: involved in, ISS

positive regulation of protein secretion (biological process, GO:0050714)
- ANG: involved in, ISS

rRNA transcription (biological process, GO:0009303)
- ANG: involved in, ISS

response to hypoxia (biological process, GO:0001666)
- ANG: involved in, ISS

response to pain (biological process, GO:0048265)
- MRGPRX2: involved in, ISS

signaling (biological process, GO:0023052)
- ANG: involved in, ISS

Organism: Rhinopithecus bieti
